Organism: Danio rerio
Source: Gene Ontology annotations
Aspect: biological process
Evidence codes: IBA biological aspect of ancestor; IEA electronic annotation

Genes annotated directly (2):
- ugp2a (UDP-glucose pyrophosphorylase 2a): involved in, IEA; IBA
- ugp2b (UDP-glucose pyrophosphorylase 2b): involved in, IEA

Further genes annotated to more specific terms (2):
uggt1 uggt2

GO term: UDP-alpha-D-glucose metabolic process
The chemical reactions and pathways involving UDP-alpha-D-glucose, a substance composed of alpha-D-glucose in glycosidic linkage with uridine diphosphate.
Identifier: GO:0006011
Synonyms: UDP-glucose metabolism
Parent terms: is a nucleotide-sugar metabolic process
Child terms with annotated genes: UDP-glucosylation (2)
